Organism: Homo sapiens
Source: Enrichr library DSigDB
Set type: genes related to a drug: targets, kinase assay hits, perturbation signatures and literature links
Resource: http://tanlab.ucdenver.edu/DSigDB/DSigDBv1.0/

Genes (22):
CASP3, PPARD, ESR1, NR1H4, ITGA4, TNF, SELL, CYP1A2, KRT18, UBE2M, NAE1, AR, VCAM1, SELE, PPARG, GJA1, TDP1, CYP19A1, CYP3A4, IL1A, VDR, CASP9

Gene set: griseofulvin CTD 00006055
